Organism: Homo sapiens
Source: Gene Ontology annotations
Aspect: biological process
Evidence codes: IEA electronic annotation; ISS sequence or structural similarity

Genes annotated directly (1):
- CASP7 (caspase 7): involved in, ISS; IEA

Further genes annotated to more specific terms (12):
NFKBIZ, LMBR1L, FAS, BAX, EBF4, CLC, RIPK1, GLI3, AKT1, FASLG, SIVA1, TNFRSF21

GO term: lymphocyte apoptotic process
Any apoptotic process in a lymphocyte, a leukocyte commonly found in the blood and lymph that has the characteristics of a large nucleus, a neutral staining cytoplasm, and prominent heterochromatin.
Identifier: GO:0070227
Parent terms: is a leukocyte apoptotic process
Child terms with annotated genes: B cell apoptotic process (3); T cell apoptotic process (9)
